# ZNF208

Organism: Homo sapiens
Source: miEAA, NPInter mature

microRNAs (3):
hsa-miR-548u, hsa-miR-129-2-3p, hsa-miR-3182
